esophageal varix
Xenopus tropicalis, Alliance of Genome Resources disease annotations

Dilated blood vessels in the ESOPHAGUS or GASTRIC FUNDUS that shunt blood from the portal circulation (PORTAL SYSTEM) to the systemic venous circulation. Often they are observed in individuals with portal hypertension (HYPERTENSION, PORTAL).

Identifier: DOID:112
Synonyms: bleeding esophageal varices; bleeding oesophageal varices; esophageal and gastric varices; esophageal varices; esophageal varices in disease classified elsewhere, with bleeding; esophageal varices with bleeding
Parent terms: is a portal hypertension; is a esophageal disease; is a vein disease
Evidence codes: IEA electronic annotation

Associated genes (1):
- alb (albumin): marker via orthology, IEA based on ALB (Hsa)
